Billuart-type X-linked syndromic intellectual developmental disorder
Caenorhabditis elegans, Alliance of Genome Resources disease annotations

A syndromic X-linked intellectual disability characterized by moderately to severely impaired intellectual development, cerebellar hypoplasia, and seizures that has material basis in mutation in the oligophrenin-1 gene on chromosome Xq12.

Identifier: DOID:0080311
Synonyms: MRX60; MRXSBL; OPHN1-RELATED DISORDER; X-LINKED INTELLECTUAL DISABILITY-CEREBELLAR HYPOPLASIA SYNDROME; X-linked mental retardation 60; X-linked mental retardation with cerebellar hypoplasia and distinctive facial appearance
Parent terms: is a syndromic X-linked intellectual disability
Evidence codes: IEA electronic annotation

Associated genes (1):
- T04C9.1 (Rho GTPase-activating protein 26;SH3 domain-containing protein): implicated via orthology, IEA based on Graf (Dme), OPHN1 (Hsa)
